Organism: Homo sapiens
Source: Enrichr library Rare Diseases AutoRIF Gene Lists
Set type: genes associated with a disease
Resource: https://amp.pharm.mssm.edu/geneshot/

Genes (101):
- SIRT1 (sirtuin 1)
- ATR (ATR checkpoint kinase)
- WRN (WRN RecQ like helicase)
- BRCA1 (BRCA1 DNA repair associated)
- CETN2 (centrin 2)
- ERCC2 (ERCC excision repair 2, TFIIH core complex helicase subunit)
- XRCC6 (X-ray repair cross complementing 6)
- ERCC8 (ERCC excision repair 8, CSA ubiquitin ligase complex subunit)
- GAL (galanin and GMAP prepropeptide)
- RPA1 (replication protein A1)
- MYC (MYC proto-oncogene, bHLH transcription factor)
- MGMT (O-6-methylguanine-DNA methyltransferase)
- NBN (nibrin)
- KIT (KIT proto-oncogene, receptor tyrosine kinase)
- ERCC5 (ERCC excision repair 5, endonuclease)
- PCNA (proliferating cell nuclear antigen)
- TG (thyroglobulin)
- BCR (BCR activator of RhoGEF and GTPase)
- ABO (ABO, alpha 1-3-N-acetylgalactosaminyltransferase and alpha 1-3-galactosyltransferase)
- DDB2 (damage specific DNA binding protein 2)
- RRM1 (ribonucleotide reductase catalytic subunit M1)
- XPA (XPA, DNA damage recognition and repair factor)
- CDA (cytidine deaminase)
- HMGB1 (high mobility group box 1)
- MSH6 (mutS homolog 6)
- BRCA2 (BRCA2 DNA repair associated)
- DDB1 (damage specific DNA binding protein 1)
- TYR (tyrosinase)
- RAD51 (RAD51 recombinase)
- CUL4A (cullin 4A)
- MTHFR (methylenetetrahydrofolate reductase)
- H2AX (H2A.X variant histone)
- HPRT1 (hypoxanthine phosphoribosyltransferase 1)
- EME1 (essential meiotic structure-specific endonuclease 1)
- GAN (gigaxonin)
- MLH1 (mutL homolog 1)
- OGG1 (8-oxoguanine DNA glycosylase)
- APC (APC regulator of Wnt signaling pathway)
- GSTT1 (glutathione S-transferase theta 1)
- MSC (musculin)
- FEN1 (flap structure-specific endonuclease 1)
- CASP3 (caspase 3)
- POLK (DNA polymerase kappa)
- FOS (Fos proto-oncogene, AP-1 transcription factor subunit)
- CDKN1A (cyclin dependent kinase inhibitor 1A)
- RAD1 (RAD1 checkpoint DNA exonuclease)
- ERCC3 (ERCC excision repair 3, TFIIH core complex helicase subunit)
- PTEN (phosphatase and tensin homolog)
- EGF (epidermal growth factor)
- EGFR (epidermal growth factor receptor)
- XRCC3 (X-ray repair cross complementing 3)
- ATM (ATM serine/threonine kinase)
- XRCC1 (X-ray repair cross complementing 1)
- SSB (small RNA binding exonuclease protection factor La)
- RAD52 (RAD52 DNA repair protein)
- SLX4 (SLX4 structure-specific endonuclease subunit)
- TP53 (tumor protein p53)
- RAD23B (RAD23 nucleotide excision repair protein B)
- CDKN2A (cyclin dependent kinase inhibitor 2A)
- APEX1 (apurinic/apyrimidinic endodeoxyribonuclease 1)
- MUS81 (MUS81 structure-specific endonuclease subunit)
- MDM2 (MDM2 proto-oncogene)
- CGA (glycoprotein hormones, alpha polypeptide)
- ERCC1 (ERCC excision repair 1, endonuclease non-catalytic subunit)
- GSTP1 (glutathione S-transferase pi 1)
- NQO1 (NAD(P)H quinone dehydrogenase 1)
- E2F1 (E2F transcription factor 1)
- BLM (BLM RecQ like helicase)
- GSTM1 (glutathione S-transferase mu 1)
- FANCD2 (FA complementation group D2)
- REV1 (REV1 DNA directed polymerase)
- RAD23A (RAD23 nucleotide excision repair protein A)
- ERCC4 (ERCC excision repair 4, endonuclease catalytic subunit)
- FES (FES proto-oncogene, tyrosine kinase)
- XPC (XPC complex subunit, DNA damage recognition and repair factor)
- CPD (carboxypeptidase D)
- ERCC6 (ERCC excision repair 6, chromatin remodeling factor)
- TAF6 (TATA-box binding protein associated factor 6)
- PARP1 (poly(ADP-ribose) polymerase 1)
- XRCC2 (X-ray repair cross complementing 2)
- NAT2 (N-acetyltransferase 2)
- PAH (phenylalanine hydroxylase)
- DHFR (dihydrofolate reductase)
- POLH (DNA polymerase eta)
- BAX (BCL2 associated X, apoptosis regulator)
- MUTYH (mutY DNA glycosylase)
- XRCC4 (X-ray repair cross complementing 4)
- GTF2H5 (general transcription factor IIH subunit 5)
- MC1R (melanocortin 1 receptor)
- EPHX1 (epoxide hydrolase 1)
- SP1 (Sp1 transcription factor)
- CYP1A1 (cytochrome P450 family 1 subfamily A member 1)
- MSH2 (mutS homolog 2)
- RAD50 (RAD50 double strand break repair protein)
- CDK7 (cyclin dependent kinase 7)
- REN (renin)
- TNF (tumor necrosis factor)
- LIG1 (DNA ligase 1)
- COIL (coilin)
- RAD18 (RAD18 E3 ubiquitin protein ligase)
- TOP2A (DNA topoisomerase II alpha)

Gene set: Xeroderma pigmentosum
